GO term: alpha helical protein insertion into mitochondrial outer membrane
Species: Saccharomyces cerevisiae S288C
Database: Gene Ontology annotations
Description: The import of alpha helical and tail-anchored proteins from the cytosol and their insertion into the mitochondrial outer membrane.
Identifier: GO:7770059
Parent terms: is a intracellular protein transport; is a protein insertion into mitochondrial outer membrane; is a protein localization to mitochondrion; is a protein localization to membrane; is a mitochondrial protein import pathway
Aspect: biological process
Evidence codes: IDA direct assay

Complexes and other annotated entities (1):
- CLB3-CDC28 kinase complex: involved in, IDA PMID:25378463
